ZNF283 (zinc finger protein 283)
Homo sapiens, ChEA3 tissue library, other lower GI

Content: genes co-expressed with the factor in samples of this tissue

Co-expressed genes (300):
C17orf75, YIPF4, MEMO1, ZNF620, GMEB1, TMEM266, DHFR2, DUSP28, ZNF556, C5AR2, SNX29P2, ZNF791, BTBD7P1, OR7D2, PRXL2C, ZNF383, CD200, PGBD4, AC110926.4, RBFOX3, MPV17L, ZNF382, AP006285.1, AP006285.2, SLC35E3,
METTL2B, CCR4, RP11-358L22.2, ORC6, BNIPL, BNIP3P28, FUT1, VASH2, ZNF891, GEMIN6, METTL21A, RP11-307A17.2, TRIM72, GOSR1, SCRG1, ZFP42, ZNF567, MTO1, RASEF, MYT1L, ZNF26, TRAPPC2, RP11-192H23.4, ELOCP33, ZNF774,
ZKSCAN3, TTYH1, RP11-111M22.2, ZNF506, NMNAT1, RP11-570L14.1, MAS1, CHRNB4, ERC2, DRAXIN, USP8, EXPH5, RP4-569D19.5, KCNJ14, HSPA4L, ATP1A4, CHST12, CATSPERG, RP11-346I3.2, GDPGP1, FBXL20, CFAP97D1, ZNF793, LYRM7, CXorf38,
AFG2A, ZBTB8B, ETF1P2, TADA2A, CYP1A2, UPF2, SLC25A33, RPS6P20, WHAMM, SCAND2P, TMEM213, PEX26, KBTBD12, IFT54, TAF1D, DNAL1, SLAMF6, NEUROD2, RP11-383F6.1, LL0XNC01-221F2.2, ZBTB25, CRPPA, IHO1, PRRG4, AHI1,
HNRNPA1P54, NETO2, GP6, AC025335.1, RP11-345J4.5, ZNF431, RSPH3, TMEM192, ZNF302, CACNA1A, ZSCAN5A, ATAD3C, ZBTB8A, SERPINB10, FAM221A, ZNF8, DNAAF1, ZC3H12D, SLC26A8, NOS2P3, CCNB3P1, C3orf62, RPS6KA5, PCNX2, LARP1B,
TRIM16L, AC074019.2, KRT8P15, E2F3P2, PNPT1, RP11-10O17.1, NPFFR1, P2RX5-TAX1BP3, KCNG4, AC008132.13, ZNF483, OLA1P2, ZNF157, RNPC3, GPAA1P2, NSRP1, FBXO27, CLIP1, PCDHGB8P, CEP104, MLIP, SGO2, RNASE10, RP11-804M7.1, YTHDC1,
MCPH1, CDK11A, LIN28A, ARHGEF35, SSTR2, AC069542.1, GIGYF2, ZNF268, FRMPD1, WDR12, MCF2L2, RBM22P2, ARB2A, MMACHC, ZNF600, FRRS1L, STMND1, HMGB1P5, AAK1, EFCAB11, OPA3, HCAR1, ZNF396, ZNF674, RASGRP3,
RCC2P6, RYR3, FTLP6, ZNF546, CLNK, STRIP2, AC073065.3, OTUD7B, SRGAP1, AK9, FAM133B, POLR1C, C2CD3, VPS26AP1, CD28, CA5A, KIR3DX1, ZNF273, ZNF329, CACNG8, C15orf40, ODAD1, HINT3, ZRSR2, SPRYD4,
FAM227A, ZNF713, YTHDF2P1, CASP14, PSPN, CCDC122, ARHGEF38, CNR2, PDCD6IPP2, CTC-454I21.3, EFCAB5, RP11-566K19.12, ABCB5, DOCK8-AS1, ZNF724, TUBD1, ZNF844, LRTOMT, SRGAP3, TEDDM1, DMC1, ST8SIA1, CTB-167G5.6, XKR4, ART3,
CTC-539A10.7, ZNF70, TTPAL, ATP6V0A2, GP5, HELB, KIN, NANOG, FAM177A1, HEBP2, UBE2Q2P1, USP49, LDHAL6A, NEK5, XPNPEP3, AC019109.1, NUGGC, ST18, GABPB2, CA5B, AP3B2, DYNC1I2, WDR31, CDHR4, POLR1G,
ZNF675, EIF5B, GVQW1, GBP1P1, COX18, GLB1L3, UIMC1, RP11-310N16.1, LINC03042, MEFV, ARID4B, ZNF419, GFOD2, ZNF554, RPL5P34, PAAF1, PHACTR4, BEST1, FGF22, ZNF234, MAP3K13, BBOF1, AC083899.1, FOSL1P1, IGHVII-23-1,
LHFPL4, GCNA, ATP6V0D2, ERICH1, APOBEC3A, CICP27, MLANA, DDX50P1, RP1-34L19.1, TMEM161B, DYNC2I1, TCP10L, EXOSC6, ZNF814, RNF113B, F2RL3, PIGL, CR392000.1, TMEM68, RNFT2, RP5-1198O20.5, PTPN2, RP11-385J1.3, ZNF557, ZNF766
